homogentisate 1,2-dioxygenase activity
Canis lupus familiaris, Gene Ontology annotations

Catalysis of the reaction: homogentisate + O2 = 4-maleylacetoacetate + H+.

Identifier: GO:0004411
Parent terms: is a oxidoreductase activity, acting on single donors with incorporation of molecular oxygen, incorporation of two atoms of oxygen
Aspect: molecular function
Evidence codes: IEA electronic annotation

Genes annotated directly (1):
- HGD (homogentisate 1,2-dioxygenase): enables, IEA
